Squalene monooxygenase (SQLE)
Therapeutic Target Database, successful target

Gene: SQLE
Synonyms: Squalene epoxidase; SQLE; SE; Oxidosqaulene cyclase
Class: Paired donor oxygen oxidoreductase
EC number: EC 1.14.14.17
Function: Catalyzes the first oxygenation step in sterol biosynthesis and is suggested to be one of the rate-limiting enzymes in this pathway.

Drugs by highest clinical status
Approved: Naftifine (inhibitor); Tolnaftate (inhibitor)
Phase 3: Epigallocatechin gallate (inhibitor)
Terminated: FR-194738 (modulator); SDZ-87-469 (modulator); NB-598 (inhibitor)
Investigative: N-cetylgallate (inhibitor); OCTYL_GALLATE (inhibitor); Trisnorsqualene difluoromethylidene (inhibitor); Mallotinic acid (inhibitor); ETHYLGALLATE (inhibitor); Procyanidin B-2 3,3'-di-O-gallate (inhibitor); 1,2,6-tri-O-galloyl-beta-D-glucose (inhibitor); Tellurium (inhibitor); GERANIIN (inhibitor); Thiocarbamate (inhibitor); 1(beta)-O-galloylpedunculagin (inhibitor); Allylamines (inhibitor); FUROSIN (inhibitor); Trisnorsqualene cyclopropylamine (inhibitor); Sanguiin H-6 (inhibitor); EUGENIIN (inhibitor); Mallotusinic acid (inhibitor); THEASINENSIN A (inhibitor); N-dodecylgallate (inhibitor); Trisnorsqualene alcohol (inhibitor); Chebulinic acid (inhibitor); CORILAGIN (inhibitor); Green tea (inhibitor); Pedunculagin (inhibitor); 1,2,3,4,6-penta-O-galloyl-beta-D-glucose (inhibitor); ELLAGIC ACID (inhibitor)
